microRNA set: NONHSAG053984
Species: Homo sapiens
Database: miEAA, NPInter mature

microRNAs (7):
hsa-miR-452-3p, hsa-miR-340-5p, hsa-miR-374b-3p, hsa-miR-5590-3p, hsa-miR-142-3p, hsa-miR-186-3p, hsa-miR-374a-3p
